Gene set: ser
Species: Homo sapiens
Database: Harmonizome dataset Phosphosite Textmining Biological Term Annotations
Description: The smooth endoplasmic reticulum (smooth ER or SER) has no ribosomes attached to it. The smooth ER is the recipient of the proteins synthesized in the rough ER. Those proteins to be exported are passed to the Golgi complex, the resident proteins are returned to the rough ER and the lysosomal proteins after phosphorylation of their mannose residues are passed to the lysosomes. Glycosylation of the glycoproteins also continues. The smooth ER is the site of synthesis of lipids, including the phospholipids. The membranes of the smooth ER also contain enzymes that catalyze a series of reactions to detoxify both lipid-soluble drugs and harmful products of metabolism. Large quantities of certain compounds such as phenobarbital cause an increase in the amount of the smooth ER. (Gene Ontology, GO_0005790)
Set type: biological term
Association: protein-biological term associations by occurrence of biological term in abstracts of publications describing phosphosite on protein
Measurement: association by text-mining

Genes (326):
AANAT ABL1 ACACA ACO1 ADORA2A ADRA2A AFAP1 AICDA AKT1 ALDH1L1 ANKRD6 AQP2 AR ATF1 ATF4 ATM AXIN1 BAD BCL2 BECN1 BIK BMAL1 BMP15 BRAF BRCA1
C1QBP CALD1 CALM1 CAMK1 CAMK2A CAMK2B CAMK4 CASP2 CASQ2 CBX3 CCNA2 CD3G CDC25A CDC25B CDC25C CDC37 CDK1 CDK2 CDK9 CDKN1B CDKN1C CEACAM1 CEBPA CFL1 CFTR
CGB3 CHEK2 CHRNA7 CHUK COPS6 CPEB1 CREB1 CRHR1 CRMP1 CRTC2 CRY1 CRY2 CRYAB CTNNB1 CTPS1 CTTN CYP17A1 DAPK1 DAXX DCP1A DCTN1 DCX DGKD DMBT1 DNM1
DNM1L DRD2 DROSHA DSTN DUSP1 DUSP12 DUSP8 EIF4E EIF4EBP1 EIF6 ELAVL1 ELK1 EP300 ERRFI1 ESR1 ETV5 ETV6 F11R FANCA FBP1 FBXW5 FGA FLNA FOS FOXG1
FOXO3 GAP43 GAST GJA1 GNA11 GNAZ GRIA1 GRIA2 GRIA3 GRIK2 GRIN1 GSK3A GSK3B GTSE1 GUCY1A1 GYS1 H2AX H3C1 H3C14 H4C1 HMGB1 HNF4A HNRNPA1 HSF1 HSP90AB1
HSPB8 IFNAR1 IGFBP6 IKBKB ING1 INSR IRS1 ITGB3 ITPR1 JUN KIF17 KMT5A KRT18 KSR1 L1CAM LGALS3 LIPE LMNA LMTK1 LRP6 MAP2K1 MAP2K2 MAP3K7 MAP4 MAPK1
MAPK14 MAPK3 MAPK8 MAPKAPK5 MAPT MARCKS MC2R MCM3 MCM4 MDM2 MDM4 MECP2 MIP MKNK1 MME MOS MPL MTOR MUTYH MYBPC3 MYC MYH10 MYLK2 NBN NCF1
NDC80 NEK11 NF2 NFATC4 NFE2 NFE2L1 NFE2L2 NFKB1 NFKB2 NFKBIA NLRC4 NOS1 NOS3 NPM1 NPR1 NR1I3 NR3C1 NR3C2 NR4A1 NRGN NSD2 NUMB NUMBL OPRD1 PAK1
PAK2 PCBP1 PDHA1 PDPK1 PDX1 PDZK1 PER1 PER2 PFN1 PGAM1 PGR PIK3CB PIK3CG PIK3R1 PINK1 PKM PLA2G4A PLAU PLIN1 PLK1 PNKP POLR2A PPM1J PPP1R12A PPP1R14A
PPP1R14B PPP1R16B PPP1R1B PPP1R2 PPP1R9B PPP2CA PRKAA1 PRKAB1 PRKAB2 PRKACA PRKCA PRKCD PRKCE PRKCQ PRKCZ PRKD1 PRKDC PRKN PSIP1 PTK2 PTK2B PTPN1 PTPN11 PTPRC PXN
PYGB RAB11A RAD17 RAF1 RALA RANBP3 RARB RB1 RCAN1 RELA RGCC RHEB RHO ROR2 RPS6KA1 RPS6KB1 RPTOR RRN3 RUNX2 RYR1 SAT1 SCRIB SFN SGK2 SGK3
SHC1 SIAH1 SIK2 SIRT1 SLC4A1 SLC9A1 SMAD3 SMC1A SNAP25 SNCA SP1 SPI1 SPR SPRY2 SRC SREBF1 SSH1 STAT1 STAT3 STAT5A STIM1 STMN1 SYN1 TAB1 TARDBP
TBK1 TH TLN1 TMPO TNFRSF1A TNNI3 TOB1 TOP2A TP53 TPM1 TRAF3IP2 TRIM28 TRPV1 TRPV4 TSKS TUBG1 TWIST1 TYMS VASP VHL VIM WASF2 WEE2 XPA YAP1
ZBED3
